# regulation of leukocyte cell-cell adhesion

Organism: Rattus norvegicus
Source: Gene Ontology annotations
Aspect: biological process
Further genes annotated only to more specific terms: 367
Evidence codes: IEA electronic annotation; ISO sequence orthology; ISS sequence or structural similarity

Any process that modulates the frequency, rate or extent of leukocyte cell-cell adhesion.

Genes annotated directly (3):
- Fut4 (fucosyltransferase 4): involved in, ISS; ISO
- Fut7 (fucosyltransferase 7): involved in, ISO
- Fut9 (fucosyltransferase 9): involved in, ISS; ISO

Genes annotated directly: involved in, IEA (6):
- Bcl6 (BCL6, transcription repressor)
- ENSRNOG00000063827
- ENSRNOG00000067562
- Jak3 (Janus kinase 3)
- Skint1 (selection and upkeep of intraepithelial T cells 1)
- Skint2 (selection and upkeep of intraepithelial T cells 2)

Identifier: GO:1903037
Synonyms: regulation of leukocyte adhesion; regulation of leukocyte cell adhesion
Parent terms: is a regulation of cell-cell adhesion
Regulates: regulates leukocyte cell-cell adhesion
Child terms with annotated genes: regulation of monocyte aggregation (3); negative regulation of leukocyte cell-cell adhesion (166); positive regulation of leukocyte cell-cell adhesion (258); regulation of leukocyte adhesion to vascular endothelial cell (47); regulation of T cell costimulation (6)
